Gene list: anion:anion antiporter activity (GO:0015301)
Species: Caenorhabditis elegans
Database: WormEnrichr library GO Molecular Function 2018
Set type: genes annotated to a Gene Ontology molecular function

Genes (17):
sulp-1, C47E12.2, F25B4.7, sulp-2, ant-1.1, ant-1.3, R07E3.4, ant-1.2, sulp-8, sulp-7, sulp-5, sulp-4, sulp-6, sulp-3, ant-1.4, abts-1, misc-1
